Organism: Mus musculus
Source: Gene Ontology annotations
Aspect: biological process
Evidence codes: IEA electronic annotation

Genes annotated directly: involved in, IEA (5):
Bglap3, Bglap, Bglap2, F5, F7

Further genes annotated to more specific terms (2):
- Postn (periostin, osteoblast specific factor)
- Gas6 (growth arrest specific 6)

GO term: response to vitamin K
Any process that results in a change in state or activity of a cell or an organism (in terms of movement, secretion, enzyme production, gene expression, etc.) as a result of a vitamin K stimulus.
Identifier: GO:0032571
Parent terms: is a response to vitamin; is a response to ketone
Child terms with annotated genes: cellular response to vitamin K (2)
